# PRDM9 (PR/SET domain 9)

Organism: Homo sapiens
Source: ChEA3 tissue library, retina
Content: genes co-expressed with the factor in samples of this tissue

Co-expressed genes (300):
PRH2 NDUFA5P2 RP11-173G21.1 GVQW1 COLEC11 HDAC1P2 AP004289.1 GGNBP1 RP11-157K17.5 RPS2P41 RBM22P4 NANOGP5 ZPBP2 AC114812.9 RP11-648O15.1 CLDN18 STKLD1 AC010886.2 RP5-916O11.3 RPL12P31 RP11-532F6.2 RP4-814D15.1 MORF4L1P1 TAS2R18P RP11-235P11.1
RP11-474L11.5 DUTP7 HNRNPRP1 SPATA1 AP004290.1 GJD4 DCLRE1C MAPK6P3 RP11-351O1.3 RP11-214K3.5 RP11-504G3.4 CLDN20 RP11-188C12.2 EGLN3P1 HNRNPCP7 SRP72P2 AC009967.3 GPX2 PRELID1P3 RP11-1174L13.2 RP11-568G11.5 AC005042.2 RPL7P7 CTD-2179L22.1 UBE3D
RP11-312B8.2 RP11-568G11.4 KRR1P1 RP11-317B17.4 KNOP1P2 CHCHD4P5 RP11-631M21.7 RP3-509L4.3 TAS2R13 FAM204BP RP11-506H20.2 SETP10 GPR18 RP11-351O1.4 RPS20P22 RP11-337A23.5 VDAC1P7 RP11-33E24.3 AC064850.4 POGLUT2P1 TAS2R63P RP11-627K11.3 TAS2R50 RP1-179N16.3 TAS2R46
RP11-477E3.2 ZRANB3 RP11-124D2.7 OR4F3 RP11-673D15.8 ACRV1 SETP5 AC008914.1 AC140076.1 RP11-116B19.2 TAS2R12P ANGPTL3 GTF2IP11 AC073410.1 RP11-214J9.1 CTD-2381F24.1 ETF1P2 AC000367.1 PRMT1P1 OSBPL9P4 AC129778.2 NUTM2G DDX18P5 RP11-631M6.3 RP3-472M2.2
RP11-477L16.2 FABP7P1 FAM186B PRORSD1P RP11-491H9.4 TAF9BP1 IARS2P1 AP004289.2 RP11-360D2.1 RP11-95I19.2 RP4-728D4.3 RP4-633I8.3 RP11-576C12.1 RP11-393I2.2 HUS1 RP11-484D2.3 KRT18P63 RP11-72K17.1 PPP1R8P1 RP11-271C24.3 RP3-520B18.1 TAS2R31 TAS2R19 RP11-216N14.7 TXNP6
RP11-956A19.1 RP11-820K3.2 RPL23AP17 GUSBP2 HSPE1P27 ZSCAN4 GPR52 RIMKLBP2 AC007256.5 RP11-508N12.3 AF131215.1 CTD-2301A4.3 OSBPL9P5 RBBP4P2 RP11-697N18.3 AC007790.4 RP11-603K19.1 RP4-533D7.3 RP11-2J18.1 OR2AK2 ANKRD61 RP11-345I18.4 NUDT19P4 ABT1P1 RP11-160A9.3
FAM217A GPR21 TAS2R15P AGBL3 EMC3-AS1 RP11-420K10.1 RP11-723O4.6 RNF138P1 RP3-415N12.1 AC073333.1 CEP164P1 KRT8P29 RP11-767L7.1 AC079807.3 NRBF2P5 SUMO2P16 EFCAB10 RP11-384B12.3 RP11-201O14.1 RP11-608O8.2 RP11-453N18.1 RP11-52I18.1 RP11-392O18.2 RP11-100G15.12 RP11-430C7.2
RP11-974F13.5 RP4-800M22.4 EBLN2 RP11-21M7.2 AC073052.1 RP11-87O11.1 HNRNPA1P29 RP11-30L15.4 RP11-114M5.1 AC018463.4 RNF113B RP11-144O23.22 CFAP20DC GBP6 KRT18P31 RPS16P5 CC2D2B RPS20P15 RP11-484L7.1 PNPT1P1 SYCP3 TATDN2P2 MSANTD1 AC002429.4 CCDC150
AC019070.1 PKD2L2 RP11-801G16.2 COQ10BP2 RP11-767N6.2 RP11-175B9.2 ESR2 OR7E116P RPL35AP23 MRPL22P1 RP11-573M3.3 RP4-800M22.2 FCRLA VENTXP6 SMARCE1P1 CRYZP1 AC159540.14 RP11-820K3.4 BCAS2P2 RP11-384B12.2 AURKAP1 PRDX2P3 RP11-307N16.6 C1GALT1P1 PRSS48
C3orf49 DDX50P1 RP4-566D2.1 RP11-1264N5.1 TAS2R20 AKR7A2P1 RP11-211A18.2 RP11-10L12.2 CD160 SRMP2 CBX5P1 AL365202.1 HAUS1P3 RP11-680L20.1 GNRHR MTND2P26 TNPO1P1 EEF1A1P32 ADH6 RPSAP16 BRD7P4 RPL39P26 FCF1P5 RP11-397P13.6 SUMO4
QRSL1P3 PTP4A2P2 MRPL50P4 RAD17P2 LDHAL6A RP11-378J18.6 RP11-529H22.1 HSPA8P15 ATP6V1G1P7 CTD-2062A1.2 HMGN1P12 GP6 POU5F1P4 DDX18P1 PHB1P12 RP4-595K12.1 STX19 HSPE1P13 RP11-2H8.4 RP11-539G18.1 RCC2P4 RP11-99A14.1 LDHC RP4-814D15.2 RP11-731D1.1
AC083875.2 TPM3P7 OSTCP8 PHB1P4 TTC16 SUGT1P2 RPL7P25 RP11-613F22.6 GAPDHP42 AC003989.4 AC083862.6 RP11-673D15.7 RP11-677N16.1 TAS2R64P RP11-18B3.2 RP11-500K19.2 VDAC2P2 RP1-319M7.2 OFD1P17 RP11-288K12.1 RP11-797J4.1 SSXP10 SMIM11P1 FCF1P7 RPL29P14
